Organism: Homo sapiens
Source: ChEA3 tissue library, heart
Content: genes co-expressed with the factor in samples of this tissue

Co-expressed genes (300):
HEATR5B, TDRD3, ANKAR, UBR2, ZNF234, STK33, ZFAND4, GTPBP10, TCEANC, ARHGAP15, MAP4K3, DNAJC24, NUBPL, OXNAD1, ALS2, SOS2, FSD1L, SCAPER, DLG2, UBR1, ZNF559, STRN3, COG2, ANK2, MFN1,
ZNF662, ATE1, ZNF407, CEP43, HYKK, ADGRB3, ZMYM6, ZNF235, TRAPPC8, ZNF782, MPP7, ZNF461, KATNAL2, TMEM131L, INTS8, VPS8, AGO4, KLHDC1, PDE7A, ZNF780B, PTCD3, B3GALNT2, CYB5R5, CEP44, AKAP6,
CSDE1, ZFP14, RAD51C, N4BP2L2, PUS10, PCM1, ATRX, VWA8, CLK4, NUDT6, CMSS1, RABEP1, CEP112, TUT4, TTC21B, UBR3, ZNF285, ZNF562, LRRC34, MAPDA, MIOS, FRY, LNPEP, HEMK2, KATNAL1,
TRPM7, RTTN, DDX60L, ZSCAN30, ABCC9, BRD10, VPS36, SPG11, NAPG, RIC8B, LAMA3, RP11-176H8.1, RUFY2, USP45, USP25, VPS45, KALRN, MTM1, FNIP1, VPS50, ASB14, PIK3R1, HBS1L, UBN2, LIMCH1,
ZNF418, SPEF2, ZDHHC15, MYO9A, ZNF568, ANKRD26, PACRGL, CCDC141, TENT2, TBC1D4, ZNF283, MAP3K4, TRMT2B, DDHD2, ASH1L, NEMP2, SLC30A9, IFT172, MKLN1, ZNF250, ACSS3, CATSPERT, PLEKHA3, LCLAT1, MAGI1,
WDR31, HERC6, FGD4, DMD, RNASEH2B, CYP7B1, ZNF510, HERC1, ARHGAP5, IL15, ANKRD44, CEP70, PLXNC1, LTN1, PPP1R9A, DDX60, GFM1, NSMCE2, DCAF6, PTPRM, UPF2, ZNF224, DYRK1A, PRIMPOL, RFTN2,
HFM1, MTIF2, STRN, FRRS1, LPP, PCBD2, PEX3, BCKDHB, ZNF431, NRIP2, HIPK3, UCHL5, IKZF2, HCFC2, KLRD1, MLH1, PARP6, PPARGC1A, SLC4A1AP, TFDP2, CLGN, ZFX, EMSY, CEP192, KLF12,
FAM13C, CNTRL, SLC2A5, TRAPPC13, ECPAS, SFMBT2, UBA3, KTN1, CTD-2192J16.17, SGIP1, SHC4, ZNF426, RYR2, ZNF780A, TARS3, AMN1, TSTD2, LYRM7, NEK10, ZMYND11, HERC3, PLD1, ATF7IP, ZNF846, ZNF221,
RNPC3, SETDB2, MBD5, SLC25A12, ABHD18, ESR1, ANGEL2, ATAD2B, FOXP2, DENND1B, RAPGEF2, PRKN, USP28, ZNF333, NHLRC2, QKI, ELP3, ETFDH, ZFP1, WDFY3, GARNL3, CTD-2027I19.2, SNX13, KAT2B, CDKL5,
PHLDB2, ARFGEF2, DPY19L1P1, AFG1L, C6orf163, DNAAF11, ASB11, HACE1, TUBGCP5, DOP1A, ZNF17, B3GLCT, CEP350, FCRL1, PAN3, ZNF570, ALKBH8, TBC1D31, SYNE2, MPDZ, UBE4A, ZYG11B, MTUS1, ENPP5, PRKAA2,
GNL3L, NAA16, DNAAF9, DEPDC5, DHTKD1, KLF8, THUMPD2, SOS1, TSLIG2, MYNN, MITF, FYB2, NCOA2, EXOC6B, CBR4, RBM41, MRPL42, TDRD1, ZNF844, CCDC122, ZNF700, COX18, TTC12, TMC2, KIAA0825,
CADPS2, SLC10A7, ABCA5, CAVIN4, SPICE1, ORC2, PAM, UBR5, GPHN, SCAF11, ANKRD17, ZNF680, FBXL5, USP16, VCPIP1, FGD2, MAP3K2, CBLL1, BRAF, NR2C2, UFSP2, AKAP9, GAS2, DMC1, DENND4C

Transcription factor: ZNF233 (zinc finger protein 233)
